Gene list: notochord development
Species: Homo sapiens
Database: Harmonizome dataset GO Biological Process Annotations 2015
Description: The process whose specific outcome is the progression of the notochord over time, from its formation to the mature structure. The notochord is a mesoderm-derived structure located ventral of the developing nerve cord. In vertebrates, the notochord serves as a core around which other mesodermal cells form the vertebrae. In the most primitive chordates, which lack vertebrae, the notochord persists as a substitute for a vertebral column. (Gene Ontology, GO_0030903)
Link: http://amigo.geneontology.org/amigo/term/GO:0030903
Set type: biological process

Genes (9):
COBL, YAP1, STIL, GDF3, TEAD2, ID3, SOX9, NOTO, COL2A1
